Transcription factor: ZNF878 (zinc finger protein 878)
Species: Homo sapiens
Database: ChEA3 tissue library, heart
Content: genes co-expressed with the factor in samples of this tissue

Co-expressed genes (300):
ARC, RND1, SIRT1, SLAMF1, CXCL11, CSF3, ABHD17B, CALCA, DSCC1, PPRC1, TWNK, NOCT, NOLC1, CENPH, NUP35, ZBTB2, KLF5, GCH1, TAF4B, SINHCAF, ZNF165, UTP18, ORC1, GABRQ, RHEBL1,
PIGW, ZIK1, NELL2, CITED1, AUNIP, KCNK5, LIF, HAPLN3, HSP90AB1, GGCT, CEBPZ, CHEK2, CDC7, MEX3C, RAB39A, URB2, TNFRSF6B, VASH2, NCAPG2, LOC102724560, NEURL3, SLC5A6, RNF138, CDK5R1, NUP205,
CH507-9B2.5, TAF5, RAB38, TRIM36, UNG, RCC2, IL33R, SOCS1, NOP2, BUD13, TSR1, SEPHS1, NUDT10, ZGRF1, MIS12, PIGA, LONRF1, PISD, NIP7, PPAT, ENOPH1, WDCP, RAD54L, NDC1, TGIF1,
STX3, WDR43, AEN, SPAG5, OASL, ADAMTS4, NAT10, TERT, ZNF649, KIF5C, CCT8, CECR2, RRP1B, DNA2, CARMIL2, GPR3, CDCA5, KCNG3, RFPL4B, CCL8, TEX19, ZNF146, CALB1, PCNA, NKAIN1,
PTPRZ1, RP5-850E9.3, FBL, LIN28A, SLC7A3, CELSR3, RFWD3, TMEM132D, NCAN, PSRC1, FOXA3, CDC25A, RPLP0, PLK4, SMARCD1, TEAD4, MCM7, RP5-862P8.2, ZNF195, TTK, LMNB1, CKS2, LHFPL4, NUP85, FLVCR1,
NUDT21, CTD-2561J22.2, ACTL6A, NKX1-2, KDM2B, VRTN, P2RX2, WDR75, AP1M2, ADAMTS20, MASTL, EPHA1, IPO4, FOXH1, SKA3, HAUS1, DEPDC1B, WTAP, SOCS3, KRTCAP3, MSH6, CARMIL3, PTMA, GRB7, SELENOV,
FBXO5, ZNF749, IMPDH2, MARS2, KIF5A, SRSF7, ZNF443, RMI2, SALL2, FOSL1, INAVA, ZW10, TIGD4, EPHX3, CPNE9, LARGE2, RP11-85G20.2, CDC25C, TDG, PHC1, RFC3, ACTB, GLA, PLCXD1, HTR3A,
MREG, RBM12, ADGRG5, ZNF202, CCT2, MATK, CYP2S1, ZNF669, NOC3L, RUVBL1, USP36, CBLC, CHEK1, CCDC138, ECEL1, BOD1, SNRPA, GLDC, CLDN6, CRB3, CRABP1, DRC9, MCM10, BNIP3P17, CENPU,
PALM3, HSPA6, ZSCAN21, DLGAP5, CCNB2, ZIC3, CRYBG2, DRAXIN, HMGA1, FGFR4, SRSF2, FZD7, ZNF92, LPAR2, TFAM, PLP1, POLG2, CD24, BRIX1, MTF2, SNRPB, KDF1, MSH2, PASK, HSPD1,
PAICS, QSOX2, MCM2, OTUD3, TMEM216, MAD2L2, SLC4A11, NEMP1, CRYGN, FANCD2, AC083899.3, XRCC5, NMU, NUTM1, PDCD11, PHGDH, FRAT2, AP1AR, ZNF589, SLC71A1, TMPO, ELMO3, BORA, MAK16, HNRNPA1,
HACL1, NANOGP8, CAD, HTR2C, DCAF13, PFAS, PAK1IP1, HMGB3, KIF21B, POU5F1, NSUN2, SULT4A1, CDC20, RNASEH2A, GART, KLHDC7A, USP1, TMEM125, MYBL2, SYN3, RASAL1, NPM1, CKMT1A, PPP4R3A, ACTG1,
RDH8, FAM131B, SELE, TMSB15A, ZNF214, BUB1B, KLHL15, DDIAS, ZUP1, AC104131.1, E2F3, ZNF473, TIMELESS, DDX11, DBF4, ABRACL, ZBTB9, SYT6, DPEP3, CCT6A2P, BYSL, TOP1MT, LRGUK, DPPA2, DEK
